GO term: purine nucleobase transport
Species: Rattus norvegicus
Database: Gene Ontology annotations
Description: The directed movement of purine bases, one of the two classes of nitrogen-containing ring compounds found in DNA and RNA, into, out of or within a cell, or between cells, by means of some agent such as a transporter or pore.
Identifier: GO:0006863
Synonyms: purine base transmembrane transport; purine base transport
Parent terms: is a nucleobase transport
Child terms with annotated genes: adenine transport (3); guanine transport (5); hypoxanthine transport (4); purine nucleobase transmembrane transport (8)
Aspect: biological process
Evidence codes: IDA direct assay

Genes annotated directly (1):
- Aqp9 (aquaporin 9): involved in, IDA PMID:9733774

Further genes annotated to more specific terms (9):
Slc29a3 Slc43a3 Slc23a3 Slc28a2 Slc28a3 Psd Slc29a2 Slc29a1 Slc28a1
